Spinocerebellar Ataxias
Homo sapiens, Harmonizome dataset CTD Gene-Disease Associations

Link: http://ctdbase.org/detail.go?type=disease&acc=MESH:D020754
Set type: disease
Association: gene-disease associations by manual literature curation
Measurement: association by literature curation

Genes (16):
SPTBN2 FOXC1 PPP2R2B PRKCG PLEKHG4 RBM17 ATXN1 ATXN2 ATXN7 CACNA1A GFI1 CIC AFG3L2 ATXN1L TTBK2 SCA9
